negative regulation of amacrine cell differentiation
Gallus gallus, Gene Ontology annotations

Any process that stops, prevents or reduces the frequency, rate or extent of amacrine cell differentiation.

Identifier: GO:1902870
Synonyms: down regulation of amacrine cell differentiation; down regulation of amacrine neuron differentiation; down-regulation of amacrine cell differentiation; down-regulation of amacrine neuron differentiation; downregulation of amacrine cell differentiation; downregulation of amacrine neuron differentiation
Parent terms: is a negative regulation of neuron differentiation; is a regulation of amacrine cell differentiation
Regulates: negatively regulates amacrine cell differentiation
Aspect: biological process
Evidence codes: IEA electronic annotation; IMP mutant phenotype

Genes annotated directly (2):
- POU4F2 (POU class 4 homeobox 2): involved in, IEA
- FST (follistatin): involved in, IMP (occurs in inner nuclear layer of retina) PMID:16872597
